# SSBP1

Organism: Homo sapiens
Source: miEAA, NPInter precursor

microRNAs (2):
hsa-mir-222 hsa-mir-6766
